NFATC2 (nuclear factor of activated T cells 2)
Homo sapiens, ChEA3 tissue library, urinary

Content: genes co-expressed with the factor in samples of this tissue

Co-expressed genes (300):
LCP2, IL2RG, IKZF1, CPA3, CD53, WIPF1, SLA, ALOX5AP, PRF1, GNLY, GRAP2, FCMR, FCER1G, IL2RB, JAML, PTPRC, PDE4B, PIK3R5, SERPINB9, ADCYAP1, IL7R, FGR, ERN1, GPR171, P2RY10,
KLRB1, SELPLG, EVI2B, AC092580.2, GPR183, CTSG, CST7, STX11, SRGN, TRBC1, PIK3CG, CMA1, TRAT1, TNFAIP3, CD2, IL16, IL10RA, PMP22, LAPTM5, RP11-43D4.2, ITGAL, CXCR4, CYTIP, TNFRSF1B, SNX20,
GAPT, P2RY8, PRDM1, CTD-2370N5.3, SLAMF1, CD247, CDC42SE2, NFKB1, RP11-792A8.3, RPS16P5, PRKCH, CLEC2D, RASSF5, CCR5, ETS1, SAMD3, NKG7, LCP1, OR5B21, ATP5MFP6, CXorf65, HVCN1, CTD-2017C7.3, TIGIT, CD5,
ITGAX, LPXN, RP11-155N3.4, GZMB, IL2RA, SDCBPP1, KCNA3, AQP9, TRBV29OR9-2, MXD1, AOAH, CTSW, LRRC8C, MMP19, AC079199.2, ACOD1, TPSAB1, TRGV10, SELL, CXCR6, ADGRE3, LIPN, LGALS12, MCEMP1, RCSD1,
YWHAQP6, RP11-417N10.5, RP11-34E5.4, TRAJ20, SLA2, RP11-247I13.6, HIVEP1, RHOH, OR52P1, TRBV7-9, TRBV20-1, AKNA, RP11-571F15.2, RP3-425C14.6, IGHV6-1, TRBV25-1, TRBV6-1, KIR2DL4, GPR141, PLAUR, RP11-176H8.3, GPR18, LYST, MAP3K8, TRBVB,
ARHGAP9, UTS2, NR4A2, AC090154.1, CREM, CTC-287O8.1, TRAJ50, TRAJ36, GIMAP5, GZMH, CTD-2010I16.1, BCL2A1, TRAV22, RP4-742C19.12, MTCO1P11, TRGV7, TRAV24, CCR3, KLF3P1, RUNX3, CD96, ITK, IGHV3-29, PILRA, RP3-522P13.2,
GPR68, GAB3, CELF2, RP11-62J1.3, RP11-413E1.2, RP11-397E7.1, TRAJ2, ALG3P1, MTCO3P8, PGBD4P1, CBL, STK10, RP11-558F24.2, RP11-214K3.5, TRGV5P, TRBV6-3, LL22NC03-48A11.14, RP11-515C16.1, BACH2, IL10, OR5A1, CCRL2, RP5-1174J21.2, GS1-69O6.1, SLAMF6,
TMEM71, CTSS, RP11-603B13.1, TRAV12-3, TRAV20, MTCO3P24, RP11-700E23.3, HCLS1, TRBJ2-7, NPBWR2, OR2G3, BTK, RP11-627K11.3, GLUD1P4, MMP8, OR5AR1, TRAJ16, PYHIN5P, RP11-116B19.2, OR52P2P, RPS2P24, RP11-277P12.6, TRAJ49, TRBV6-2, CASKP1,
RPL5P31, TRAV35, MEDAG, OR5B12, ARHGDIB, RP11-44K6.5, PGAM4P1, MTND5P14, MYO1G, HNRNPA1P29, TENT5C, RP11-3K24.3, RP11-465I4.3, CD3G, RP1-281H8.3, OR4A8, RP11-388E23.4, CSF2RB, RP11-697H9.5, OGFOD1P1, MTND4LP11, RP11-548N1.1, RP4-738P11.4, LAX1, CD28,
TRBV5-1, CACNG1, RP11-132E11.4, PRSS33, C5AR1, DDI1, RPS12P27, CD300LF, AC019206.1, TRBC2, SLC12A6, HSPE1P28, NDUFB4P10, AC011742.3, JAK3, OR51R1P, CTD-2262B20.1, TRGVB, TRBV28, RP11-893G17.4, RP11-295P22.4, STARP1, RP11-392A14.9, IL1B, KRTAP8-1,
SATB1, PRG4, RPL38P1, RP5-1042K10.12, H2AZP6, RP11-163O19.16, PDSS1P1, RP11-813P10.1, CD69, OR1J1, RP11-56H16.1, PTPRE, RP4-612B18.3, FYB1, GS1-115G20.2, CYLD, ACTN4P2, RP11-720N19.1, GPR65, OR7E115P, TRAJ35, IGHV3-76, SUMO4, SHLD2P2, AC103563.2,
DPEP3, RP11-667K14.8, TIMP1, PLEK, PLET1, AC024937.2, CD8A, SH2D2A, SH2D1A, HLA-DPA1, TRAV4, PREX1, RNASE6, TRAJ18, IGKV3D-7, SFR1P1, CD300A, DTHD1, MRPL53P1, RP11-170L3.4, TRGV9, TRBV5-4, TRAJ11, IGKV1-6, C3AR1
